BCR (BCR activator of RhoGEF and GTPase)
Homo sapiens, TransmiR v3, literature

Activated microRNAs (1):
- hsa-mir-155: PMID 18048365
